Organism: Homo sapiens
Source: RegNetwork

Targets (6):
NOTCH1, NOTCH3, RBPJ, RBPJL, NOTCH2, NOTCH4

Regulator: MAML3 (mastermind like transcriptional coactivator 3)
